# negative regulation of vacuole fusion, non-autophagic

Organism: Schizosaccharomyces pombe
Source: Gene Ontology annotations
Aspect: biological process
Evidence codes: IMP mutant phenotype

Any process that decreases the frequency, rate or extent of the fusion of two vacuole membranes to form a single vacuole.

Genes annotated directly (1):
- ypt71 (GTPase Ypt71): involved in, IMP PMID:19453973

Identifier: GO:0061192
Parent terms: is a negative regulation of organelle organization; is a regulation of vacuole fusion, non-autophagic
Regulates: negatively regulates vacuole fusion, non-autophagic
